Brain_Shai03_20genes
Homo sapiens, GeneSigDB

Table 2. Representative genes with increased expression in astrocytomas (I) and oligodendrogliomas (II) relative to normal white matter

Tissue: Brain
Study organism: Human
Platform: affy_HG-U95Av2
Source paper: PMID 12894235, Table21

Genes (20):
- ARPC3 (actin related protein 2/3 complex subunit 3)
- CLEC2D (C-type lectin domain family 2 member D)
- CTNND1 (catenin delta 1)
- KHDRBS1 (KH RNA binding domain containing, signal transduction associated 1)
- NDUFA5 (NADH:ubiquinone oxidoreductase subunit A5)
- NDUFB1 (NADH:ubiquinone oxidoreductase subunit B1)
- NDUFB3 (NADH:ubiquinone oxidoreductase subunit B3)
- NDUFS4 (NADH:ubiquinone oxidoreductase subunit S4)
- NONO (non-POU domain containing octamer binding)
- PSMA2 (proteasome 20S subunit alpha 2)
- PSMA3 (proteasome 20S subunit alpha 3)
- PSMB1 (proteasome 20S subunit beta 1)
- PSMB3 (proteasome 20S subunit beta 3)
- PSMB4 (proteasome 20S subunit beta 4)
- PSMB7 (proteasome 20S subunit beta 7)
- PSMC1 (proteasome 26S subunit, ATPase 1)
- RAN (RAN, member RAS oncogene family)
- RNPS1 (RNA binding protein with serine rich domain 1)
- UBE2N (ubiquitin conjugating enzyme E2 N)
- VBP1 (VHL binding protein 1)
